Organism: Homo sapiens
Source: miEAA, NPInter mature

microRNAs (29):
- hsa-miR-340-5p
- hsa-miR-374b-3p
- hsa-miR-199b-5p
- hsa-miR-200c-3p
- hsa-miR-367-3p
- hsa-miR-369-3p
- hsa-miR-320b
- hsa-miR-363-5p
- hsa-miR-4429
- hsa-miR-27b-3p
- hsa-miR-300
- hsa-miR-200b-5p
- hsa-miR-92a-1-5p
- hsa-miR-320c
- hsa-miR-92b-3p
- hsa-miR-381-3p
- hsa-miR-155-3p
- hsa-miR-181b-3p
- hsa-miR-320d
- hsa-miR-25-3p
- hsa-miR-526b-3p
- hsa-miR-374a-3p
- hsa-miR-3129-5p
- hsa-miR-5590-3p
- hsa-miR-410-3p
- hsa-miR-199a-5p
- hsa-miR-429
- hsa-miR-379-3p
- hsa-miR-4262

microRNA set: NONHSAG027869
